# MP_PULMONARY_HYPOPLASIA

Organism: Mus musculus
Source: MSigDB 2026.2.Mm, Mammalian Phenotype Ontology

decrease in the number of normal cells in normal arrangement in the lung, typically resulting in decreased size

Members (54):
Fgfr2, Wdr35, Mmp14, Pkd1, Lox, Ccn2, Wt1, Mks1, Myog, Col2a1, Prdm16, Vangl2, Pbx1, Wnt2, Greb1l, Nkx2-1, Cby1, Mycn, Adam17, Tbc1d32, Dhcr7, Fgf9, Nfib, Wnt5a, Fendrr,
Kif7, Cplane1, Ift88, Wnt7b, Rdh10, Tcf21, Nubp1, Mapk6, Hbegf, Zfpm2, Bag6, Tmem132a, Celsr1, Rspo2, Pcnt, Sox11, Pdgfra, Cilk1, Cplane2, Pcsk5, Acan, Fuz, Foxf1, Tgfb3, Prrx1,
Shh, Fen1, Gli2, Fubp1

Exact source: MP:0001178
